Organism: Homo sapiens
Source: Harmonizome dataset PFOCR Pathway Figure Associations 2023
Set type: pathway

Genes (7):
- CYP1A2 (cytochrome P450 family 1 subfamily A member 2)
- CYP2B6 (cytochrome P450 family 2 subfamily B member 6)
- CYP2C19 (cytochrome P450 family 2 subfamily C member 19)
- CYP2C9 (cytochrome P450 family 2 subfamily C member 9)
- CYP2D6 (cytochrome P450 family 2 subfamily D member 6 (gene/pseudogene))
- CYP3A4 (cytochrome P450 family 3 subfamily A member 4)
- SULT1A1 (sulfotransferase family 1A member 1)

Gene set: PMC3235041__F1
SULT1A1, CYP2C19 and disease-free survival in early breast cancer patients receiving tamoxifen (Pathway Figure Optical Character Recognition, )
Study: PMC3235041
Link: https://pfocr.wikipathways.org/figures/PMC3235041__F1.html
